Organism: Rattus norvegicus
Source: Alliance of Genome Resources disease annotations
Evidence codes: IEA electronic annotation

Associated genes (1):
- Gata1 (GATA binding protein 1): implicated via orthology, IEA based on GATA1 (Hsa)

Disease: myeloid leukemia associated with Down Syndrome
An acute megakaryocytic leukemia occurring in children with Down syndrome and that has material basis in mutation in the GATA1 gene.
Identifier: DOID:0080798
Synonyms: ACUTE MEGAKARYOBLASTIC LEUKEMIA IN DOWN SYNDROME; megakaryoblastic leukemia of Down syndrome
Parent terms: is a Down syndrome; is a syndrome; is a acute megakaryocytic leukemia
